# Macular hyperpigmented dermopathy

Organism: Homo sapiens
Source: Human Phenotype Ontology gene annotations

Genes with this phenotype in their diseases (1):
- COL17A1 (collagen type XVII alpha 1 chain): epidermolysis bullosa, junctional 4, intermediate (OMIM:619787, 1/1)

Identifier: HP:0007412
Parent terms: is a Hypermelanotic macule
